Organism: Homo sapiens
Source: miEAA, miRTarBase mature

microRNAs (2):
- hsa-miR-9-5p
- hsa-let-7b-5p

microRNA set: PRTG
